Tnfrsf26
Mus musculus, miEAA, miRTarBase mature

microRNAs (15):
- mmu-miR-709
- mmu-let-7g-5p
- mmu-let-7d-5p
- mmu-miR-98-5p
- mmu-let-7e-5p
- mmu-let-7f-5p
- mmu-let-7b-5p
- mmu-let-7a-5p
- mmu-miR-363-5p
- mmu-let-7c-5p
- mmu-miR-298-5p
- mmu-miR-691
- mmu-miR-1839-5p
- mmu-miR-1961
- mmu-let-7i-5p
